Organism: Candida dubliniensis CD36
Source: Gene Ontology annotations
Aspect: biological process
Evidence codes: IEA electronic annotation

Genes annotated directly (2):
- MCD1 (kleisin alpha): acts upstream of or within, IEA
- SMC1 (cohesin subunit): acts upstream of or within, IEA

Further genes annotated to more specific terms (8):
- BUB1 (protein kinase)
- CD36_09960 (uncharacterized protein)
- CD36_46680 (cohesin-loading factor complex subunit)
- CD36_82450 (RSC chromatin remodeling complex ATPase subunit)
- CDC5 (polo kinase)
- PPH21 (phosphoprotein phosphatase 2A catalytic subunit)
- RAD32 (DNA-directed DNA polymerase eta)
- TPD3 (protein phosphatase 2A structural subunit)

GO term: sister chromatid cohesion
The cell cycle process in which the sister chromatids of a replicated chromosome become tethered to each other.
Identifier: GO:0007062
Synonyms: cohesion-mediated DNA tethering
Parent terms: is a cell cycle process; is a chromosome organization
Child terms with annotated genes: mitotic sister chromatid cohesion (4); maintenance of sister chromatid cohesion (4); meiotic sister chromatid cohesion (5); centromeric sister chromatid cohesion (4)
